GO term: ATPase-coupled transmembrane transporter activity
Species: Danio rerio
Database: Gene Ontology annotations
Description: Primary active transporter of a solute across a membrane, via the reaction: ATP + H2O = ADP + phosphate, to directly drive the transport of a substance across a membrane. The transport protein may be transiently phosphorylated (P-type transporters), or not (ABC-type transporters and other families of transporters). Primary active transport occurs up the solute's concentration gradient and is driven by a primary energy source.
Identifier: GO:0042626
Synonyms: ATP-coupled transmembrane transporter activity; ATP-dependent transmembrane transporter activity; ATPase activity, coupled to transmembrane movement of substances
Parent terms: is a primary active transmembrane transporter activity; is a ATP-dependent activity
Child terms with annotated genes: protein-transporting ATPase activity (1); ATPase-coupled monoatomic cation transmembrane transporter activity (30); ATPase-coupled carboxylic acid transmembrane transporter activity (2); ATPase-coupled lipid transmembrane transporter activity (3); ATPase-coupled ion transmembrane transporter activity (16); P-type transmembrane transporter activity (15); ABC-type transporter activity (43)
Aspect: molecular function
Evidence codes: IBA biological aspect of ancestor; IEA electronic annotation

Genes annotated directly (2):
- abcc4 (ATP binding cassette subfamily C member 4 (PEL blood group)): enables, IEA
- abcb9 (ATP binding cassette subfamily B member 9): enables, IEA

Genes annotated directly: enables, IBA (13):
abca12 abca1a abca1b abca3b abca4b abca5 abca7 abcb7 abcb8 abcd1 abcd4 abcg2c abcg2d

Further genes annotated to more specific terms (59):
- abcb10 (ATP binding cassette subfamily B member 10)
- si:dkey-28b4.8 (si:dkey-28b4.8)
- atp6v1c1a (ATPase H+ transporting V1 subunit C1a)
- atp6v1c2 (ATPase H+ transporting V1 subunit C2)
- si:ch73-173p19.2 (si:ch73-173p19.2)
- atp2b1b (ATPase plasma membrane Ca2+ transporting 1b)
- abcc10 (ATP binding cassette subfamily C member 10)
- atp7b (ATPase copper transporting beta)
- atp13a3 (ATPase 13A3)
- atp6v1c1b (ATPase H+ transporting V1 subunit C1b)
- abcc3 (ATP-binding cassette, sub-family C (CFTR/MRP), member 3)
- abcc8b (ATP binding cassette subfamily C member 8b)
- abch1 (ATP-binding cassette, sub-family H, member 1)
- abcb11b (ATP binding cassette subfamily B member 11b)
- atp2c1 (ATPase secretory pathway Ca2+ transporting 1)
- wu:fb13g09 (wu:fb13g09)
- atp6v0a2a (ATPase H+ transporting V0 subunit a2a)
- abcc12 (ATP binding cassette subfamily C member 12)
- atp2a2a (ATPase sarcoplasmic/endoplasmic reticulum Ca2+ transporting 2a)
- atp6v0a1a (ATPase H+ transporting V0 subunit a1a)
- abcc8 (ATP binding cassette subfamily C member 8)
- abcc9 (ATP binding cassette subfamily C member 9)
- atp2b3b (ATPase plasma membrane Ca2+ transporting 3b)
- atp6v1e1a (ATPase H+ transporting V1 subunit E1a)
- abcc1 (ATP binding cassette subfamily C member 1 (ABCC1 blood group))
- atp2a3 (ATPase sarcoplasmic/endoplasmic reticulum Ca2+ transporting 3)
- timm23a (translocase of inner mitochondrial membrane 23 homolog a (yeast))
- atp13a1 (ATPase 13A1)
- abcg4a (ATP binding cassette subfamily G member 4a)
- cftr (CF transmembrane conductance regulator)
- atp6v0d1 (ATPase H+ transporting V0 subunit d1)
- abcb6b (ATP binding cassette subfamily B member 6 (LAN blood group) b)
- abcc6b.2 (ATP binding cassette subfamily C member 6b, tandem duplicate 2)
- abcc6a (ATP binding cassette subfamily C member 6a)
- abcc13 (ATP binding cassette subfamily C member 13)
- atp1a3a (ATPase Na+/K+ transporting subunit alpha 3a)
- tcirg1a (T cell immune regulator 1, ATPase H+ transporting V0 subunit a3a)
- abcb6a (ATP binding cassette subfamily B member 6 (LAN blood group) a)
- abcg2a (ATP-binding cassette, sub-family G (WHITE), member 2a)
- atp6v1h (ATPase H+ transporting V1 subunit H)
- abcg8 (ATP binding cassette subfamily G member 8)
- atp2b3a (ATPase plasma membrane Ca2+ transporting 3a)
- atp6v1ab (ATPase H+ transporting V1 subunit Ab)
- abcd2 (ATP binding cassette subfamily D member 2)
- atp2a1l (ATPase sarcoplasmic/endoplasmic reticulum Ca2+ transporting 1, like)
- atp2a2b (ATPase sarcoplasmic/endoplasmic reticulum Ca2+ transporting 2b)
- abcb11a (ATP binding cassette subfamily B member 11a)
- atp2b1a (ATPase plasma membrane Ca2+ transporting 1a)
- atp6v0e1 (ATPase H+ transporting V0 subunit e1)
- abca2 (ATP binding cassette subfamily A member 2)
- tap1 (transporter 1, ATP-binding cassette, sub-family B (MDR/TAP))
- atp2b2 (ATPase plasma membrane Ca2+ transporting 2)
- tap2t (transporter associated with antigen processing, subunit type t, teleost specific)
- atp6v1g1 (ATPase H+ transporting V1 subunit G1)
- tap2a (transporter associated with antigen processing, subunit type a)
- si:cabz01083442.1 (si:cabz01083442.1)
- atp6v0b (ATPase H+ transporting V0 subunit b)
- atp6v0a1b (ATPase H+ transporting V0 subunit a1b)
- atp6v0ca (ATPase H+ transporting V0 subunit ca)
